Organism: Homo sapiens
Source: MSigDB 2026.2.Hs, GO biological process

Members (25):
BMP4 BMP5 BMP7 BMPR1A EDN1 EDNRA FOLR1 FOXI3 GATA3 HES1 HOXA2 ISL1 NKX2-5 NKX2-6 NKX3-1 NOG PLXNA2 PTCH1 RIPPLY3 SIX1 SIX4 TBX1 TBX2 TGFB2 TGFBR1

Set: GOBP_PHARYNGEAL_SYSTEM_DEVELOPMENT
pharyngeal system development
Exact source: GO:0060037
